positive regulation of cellular response to insulin stimulus (GO:1900078)
Homo sapiens, miEAA, GO Annotations indirect mature

microRNAs (25):
hsa-miR-6506-5p, hsa-miR-150-5p, hsa-miR-619-5p, hsa-miR-562, hsa-miR-6504-3p, hsa-miR-3926, hsa-miR-15a-3p, hsa-miR-4279, hsa-miR-5089-5p, hsa-miR-4717-5p, hsa-miR-6727-3p, hsa-miR-105-5p, hsa-miR-4474-3p, hsa-miR-6778-3p, hsa-miR-4722-3p, hsa-miR-6747-3p, hsa-miR-7108-5p, hsa-miR-6814-5p, hsa-miR-5697, hsa-miR-1976, hsa-miR-5704, hsa-miR-498-5p, hsa-miR-7853-5p, hsa-miR-3119, hsa-miR-6806-5p
